maintenance of RNA location
Drosophila melanogaster, Gene Ontology annotations

Any process in which RNA is maintained in a location and prevented from moving elsewhere.

Identifier: GO:0051237
Synonyms: RNA retention
Parent terms: is a maintenance of location; part of RNA localization
Child terms with annotated genes: maintenance of germ plasm mRNA location (2)
Aspect: biological process
Evidence codes: IDA direct assay

Genes annotated directly (1):
- Dhc64C (Dynein heavy chain 64C): involved in, IDA PMID:16009136

Further genes annotated to more specific terms (2):
aub, mago
